# Revesz syndrome

Organism: Homo sapiens
Source: Enrichr library Rare Diseases AutoRIF Gene Lists
Set type: genes associated with a disease
Resource: https://amp.pharm.mssm.edu/geneshot/

Genes (13):
ACD, BMF, CTC1, DKC1, NHP2, NOP10, PARN, PDF, RTEL1, SCT, TERT, TINF2, WRAP53
